# ZNF808 (zinc finger protein 808)

Organism: Homo sapiens
Source: ChEA3 tissue library, other lower GI
Content: genes co-expressed with the factor in samples of this tissue

Co-expressed genes (300):
RP11-1023L17.1 AKR1B15 ZNF417 LRIG2 GPATCH2L IGFL4 SMG1P2 PARP8 PUS7L ZNF280D TAOK1 ANKRD20A19P ZNF28 RBM12B INO80D TPH2 BCLAF3 SMAD2 B4GALNT2 RP5-1021I20.4 RP11-9J18.1 HYCC2 MCM9 WDR7 TEX9
ZNF587B RP11-453N18.1 ZNF141 ATAD2B TMF1 MTAP CREB1 FBXO25 TESPA1 RBM15 STXBP5 ZNF780A SMG1 ARIH1 PEX1 CTD-2311M21.2 ZNF124 RP11-484L7.1 UNC80 SNX18P3 RASGRP1 NPAP1 DISC1 BRWD1 DYNAP
WRN STXBP4 EPB41L5 CARINH ZNF845 CYB5R4 FAM47E PDK1 TPTE2P2 BIRC6 PHF20L1 NOTCH2NLA SMG1P1 ARHGAP42 ARAP2 ERVFRD-1 INTS6 ZNF549 CSNK1A1 RIC1 RGPD6 COL19A1 ADAM20 KYNU AC000367.1
RALGAPA1 ZNF493 ZNF782 HLA-L ZNF484 ZNF805 SMG1P3 RP11-536C10.3 TULP4 ZNF736 ZBTB37 TAF1 ZNF638 SMG1P4 SCART1 METTL15 HLA-DPB2 MORC3 ANKRD6 TAC4 CH17-472G23.4 PIAS2 HMBOX1 AC092881.1 MAP3K1
AL023806.1 ZNF460 TTBK2 ANKEF1 GADL1 IGSF5 CH17-64J14.4 CDC42EP3P1 PIK3C3 TET2 TPTEP1 ANGEL2 CECR7 ZNF451 SMURF2 RICTOR DGKG CC2D2B PGGT1B PPP2R2B CAPS2 TMOD3 USP31 XX-CR54.1 NRIP1
ZNF564 HTRA4 ERCC6L2 SYNJ2BP LCORL DDHD1 ZNF519 CFAP69 ZNF254 ZNF44 NAALADL2 PRDM7 EVI5 SMG1P6 WDR89 PFN1P2 CCSAP RGPD8 ATP5F1AP10 ZNF37A DMXL1 CLN5 CTD-2554C21.2 ARK2N LCOR
TOGARAM1 MCTP2 UHRF2 CFLAR ARHGAP11B MKLN1 TRAPPC3L ZNF91 ALPK1 PTEN THADA SMG1P5 ZNF780B ZNF292 STK31 USP6NL ZNF442 CCDC125 TPRXL TRPM7 RMDN2 AVL9 ALG10B ZNF480 PSPC1
MLH3 EIF2AK3 AC024560.3 PLA2R1 ITK ZNF518A ZNF571 EFCAB13 RP11-504P24.3 CEP192 ATOSA ZNF441 BAZ2B ZNF140 USP34 ROCK1 RP11-484L7.2 PTPN20 USP15 WHAMMP3 KCNV1 GDAP2 GANC ERVW-1 ZNF322
HERC1 ZBED6 CTD-2331H12.8 SHPRH RP11-815J4.6 PDE4DIP IQCF3 MYO9A DENND6A MGA ZNF670-ZNF695 ZNF264 RP11-526A4.1 FGF13 SRD5A1 FRK FAM149B1 TATDN1P1 SMCHD1 RP11-749H20.3 DMXL2 ATM GOLGA2P11 FBXL4 CYLD
HEATR5B ZNF121 PRDM5 ARFGEF1 MON2 ZNF776 ZSCAN30 UBR3 RLF ZSCAN20 UBE3A ZNF407 MYCBP2 ZNF551 TTN NSD3 TASOR2 MBOAT1 KANSL1L RPAP2 ITPR2 ZNF43 ZNF333 GNAI3 ADAM32
DNAJB14 RELCH CPN2 GGNBP1 MTERF1 ATR SBF2 KIAA0825 AP000705.8 UBR5 PTPN4 VPS13C ZNF462 RANBP2 TAS2R64P OTULIN POU5F2 DELEC1 FBXL13 ZNF717 UBR1 PGBD2 BMS1P17 TMEM182 RP5-1063M23.3
AC008072.1 ZNF675 DIAPH2 ADCY10P1 ZNF75D HERC4 CLASP2 CPLANE1 CFL1P1 MAB21L3 SLC35A3 LINS1 CYP46A1 ATP10D ALG1L2 SFT2D2 ZBTB44 PCM1 ZC3H11D DOP1A PHC3 ERCC6 TAS2R30 SNX13 CCDC169
